E2F3 (E2F transcription factor 3) (part 1 of 2)
Homo sapiens, GTRD 20.06

Method: at least one ChIP-seq meta-cluster of the factor in the promoter, -1000 to +100 bp from the transcription start site

Bound genes (5838):
RPL36A, RPL37, CRNKL1, ELMOD3, KRABD4, RBBP5, TMEM232, HMSD, FAM241B, VWDE, ANKRD40, PPIL3, NRSN2, GPNMB, CHCHD3, ASXL1, CAMK2N2, CYB561D1, LNP1, THRAP3, PIGU, DNAJC19, MAP3K5, SMURF1, AP2S1,
TMBIM6, TMEM11, POLG2, NUTF2, RBM17, DLL1, OAZ1, RPL7L1, CAMTA1, COX10-DT, PTTG1, KHDRBS1, WWC2, RRAGC-DT, KLHL7, PTDSS2, ENSG00000260874, EIF4EBP3, ACSL4, OSCP1, TPMT, WDR73, ARID4B, SLF2, GNB5,
NICN1, MRPL34, TAF10, ECHDC1, AAMDC, STK4, AL353708.1, LINC00540, TEX14, LINC01275, COX7A2L, PTDSS1, QNG1, TXNL4B, DDX39B, DEGS2, ZNF431, VTRNA1-1, EIPR1, HMGB2, SP140L, DEDD2, TCTA, PPM1K, CYREN,
TOGARAM1, TYW5, KXD1, ANKRD27, RIMS3, RTTN, DHRS1, ENSG00000281348, PLCXD2, AC127002.2, HBP1, ENSG00000256950, SGTB, PFDN2, TAF1B, DNAI1, LINC02202, KIAA1586, RPL7L1P8, LINC03052, CAPZA2, PFKFB4, ANKRD19P, COA5, PLGRKT,
LTAP1, ENO4, GSTO2, PRDM8, TMUB2, PHF20, UBQLN2, WTAP, SAE1, RBM14, NDUFS3, OPA3, TSC22D1-AS1, EXOSC3, BCDIN3D-AS1, TYW1B, ZNF721, CZIB-DT, TMEM14A, LINC01562, EPN1, SQSTM1, CCSER1, ENSG00000276089, EXOC1,
PITRM1, SPTLC2, AL161937.1, ENSG00000260233, FZD1, OGT, AK2, CBFA2T2, DEPDC4, TSPAN17, ENSG00000260729, AC231533.1, UPK3A, RAB14, CFAP58, PLSCR3, GINS2, CHD1L, FANCL, ZNF627, NRP1, UBE3D, ENSG00000237436, CDC45, QRICH1,
SH3BGRL2, GATD1, ENSG00000233058, MRPL28, NDUFB1, RWDD2A, MRPL3, STAT4-AS1, IDH3G, AMOTL2, ZFP62, TRIM23, LIG3, USP48, HYAL2, KDM5A, CREBZF, HDAC9, COLGALT1, SELENOH, FAM184A, ZNF615, SYVN1, TOMM34, ENSG00000228327,
MIR548AW, MIR4757, TMEM11-DT, EED, FOXD3, PHYKPL, MIF, GPR160, ZNF674, MYL6B, MIDEAS, ZNF25-DT, BCAT2, GPSM2, ENSG00000279699, AL022157.1, C6orf136, ENSG00000256742, C2CD3, TRAF3IP3, RLIG1, DHX33, SEC61B, LRRC37A3, DBIL5P,
RBPMS-AS1, LRRC61, ATG13, DHFR2, COX14, KCTD3, CCNDBP1, PER2, BOLA1, ZNF26, PSMC2, NDUFA11, ZZEF1, PCBD2, MTBP, SEPTIN9, CHST12, PARK7, LMNA, SMAD2, SGMS2, PHF19, FMR1, DHX29, ORC4,
PPHLN1, FAM151B-DT, AC011601.1, ZSWIM9, DHRS13, ADAT3, ZNF782, SNORD12C, CLSPN, PRPF4, DDHD2, AL392046.1, AL139246.4, ATP6V0E2-AS1, DUSP5, OGFOD3, CLN8, KIF23-AS1, DPY19L3, SMARCA5, TAF1C, ACVR1B, SLC33A1, PFN4, TAF15,
CCNI, ENSG00000262879, ENSG00000260742, REPIN1, LMAN2L, AP003419.2, QTRT1, FASTK, PEX1, TMEM167B, PPP2R1B, APBB3, TXNDC16, B3GNT4, ACAD9, ENSG00000261884, ENSG00000224311, ENSG00000271855, HTR5A, ENSG00000196295, LZTFL1, ENSG00000214347, TMEM123-DT, GGH, HELQ,
ENSG00000260219, CCDC71, ABHD12, TTK, ABCB9, UNC45A, RSF1, H2AC16, SIK2, NR4A2, MBTD1, AC138466.1, HOXA6, POLDIP2, VTA1, AMZ2, PTPRG, TMEM80, USP30, MLPH, RTKN2, DEAF1, ASRGL1, MALAT1, FENDRR,
DPH5-DT, PMP22, DMAP1, HOMER2, UQCC6, ROPN1L, NDUFV1, DERL1, GNAI2, NIBAN2, PRR14, TMEM229B, ENSG00000271220, ENSG00000168852, TECPR1, DNMT1, TRIR, IQCC, ENTPD7, KIAA0319L, NLGN1, DLX6, SNORD46, ASPHD2, LOC124900562,
TWNK, CDCA8, DENND11, EBF1, PSMD9, CUTA, TPM3P9, PIMREG, COX8A, PPFIA3, ZNF148, MTERF4, FAM21EP, ST6GALNAC6, CRYBG2, ENSG00000234509, DCUN1D3, SAR1A, CKLF, TSC22D1, EIF4G1, LEMD3, ENSG00000251450, PCNA, PTPN18,
SNX8, EEF1E1, ATAD3B, ABRACL, DDX11, MSL2, TMEM59, CCT6B, P2RY2, BORCS8, VEGFA, PARN, ENSG00000224167, MRFAP1L2, PHF7, LOC105370921, BCL2L2, MTMR2, UTP18, SMARCAL1, TIMP1, MAPKAPK5-AS1, SCLT1, SEPTIN7-DT, ADAM9,
MEF2D, FBXO45, CCDC51, ZNF823, U2SURP-AS1, COG6, ENSG00000249773, TBC1D23, NIN, BPGM, ZWINT, SAMD4B, SART1, PSMD6, DRAM1, RNF187, CPOX, RAB5B, EMP1, CAST, ENSG00000267001, MIR4449, SOCS7, HAPSTR1, AC090844.2,
MIR3913-1, DSTN, ZNF101, AC022596.2, TLCD4, AC022098.2, CIB2, RBM4B, WDR35-DT, FAM111A, MUC1, IMPDH2, CYFIP1, TRAK1, COA7, TNKS2-DT, CAV2, CNKSR1, SNHG20, DVL2, KLF11, TMEM209, WEE2-AS1, MTG2, CCDC134,
ILF3, SDHAF1, USP2-AS1, ACAD10, PSMA3, OPN1SW, STMP1, ATG101, MARK2, FTO, ENSG00000253552, LOC122526780, CENPT, PRKCSH, TPRG1L, AQR, SH2D5, RRP15, AC010976.1, EDRF1-DT, LINC01126, GCN1, GVQW3, OSGEPL1, PCLAF,
NDUFS8, NCOA2, ZSWIM4, SLC35D3, CDC42SE1, CCDC117, TIMM44, C1QTNF2, STPG4, HUS1, FRG1HP, LUC7L, FOXN2, ENSG00000277511, PPME1, NEMP2, ENSG00000261029, ISY1, ZBTB48, MMACHC, ENSG00000237854, ITGB3BP, GK, CCSAP, CEP76,
TOMM22, ASNSD1, EPM2AIP1, CHD6, DCBLD2, VWA8-AS1, SNRPD1, UBE2B, NEURL2, CEP55, PSMC6, LOC100507250, NOX1, RPAP1, ZNF367, CDH15, PTCD2, PRDX4, ARPIN, TRIM33, TADA3, ADAMTS7P4, HCG25, ENSG00000273155, AL034428.1,
SNAPC1, AOPEP, TAF1D, VAMP8, PHYHIP, GATB, METTL3, PAPOLG, XRN1, ARL1, DOC2A, KIAA0319, BDH2, BOD1L1, SNORD55, ENSG00000215878, C19orf44, LINC02410, CNNM4, SNAPIN, LOC124905119, SF3B5, MICB, FUT8, CFAP73,
CAPZA1, NAT14, USP22, NEK7, ENSG00000004866, POLD2, IFT122, CFAP298, PRKACA, ARHGAP5, PSME1, SLC29A2, ENSG00000271853, GID8, ENSG00000197536, PIGA, MATR3, GPATCH4, GPR146, DLG2, ISG20L2, CMTR1, KHK, GINS1, MKRN1,
SERF2, SLC38A10, NOC4L, LAMTOR3, TMC1, TUSC2, ANO8, ATP5F1A, DPAGT1, AKAP1, HILPDA, APRT, ENSG00000273189, SFI1, ENSG00000227671, EIF2S1, NUP155, BZW2, HAUS2, EFNA4-EFNA3, TMEM101, METTL9, HSD17B2, SLC30A5, PARP12,
ZNF487, TRIM9, BRD3, ACTG1, SLC17A5, ENSG00000283528, GALNT12, ENSG00000255439, CPSF2, MPPE1, ZNF789, Z98884.1, ZNF136, FCHO1, ARHGEF1, PSMD14-DT, ADAP1, BRWD1, NOP9, AAAS, ARL5A, AC092675.1, NDUFS7, YLPM1, PHAX,
DTNB, RAB3D, ENSG00000255835, CRCP, ENSG00000283189, MARCHF9, TAF8, AC003102.1, PLXNB1, PRKAB1, ABITRAM, ARF4, CFAP410, MRPL52, SRCAP, CHCHD5, ZNF706, CALCOCO1, SNX29, ANAPC5, MED24, LINC00112, NKAPD1, PPP3R1, RRBP1,
ZMAT2, SESN3, ATP6AP2, RPS13, ENSG00000259577, MAZ, DHDDS, TVP23B, ANKRD36B, ENSG00000248161, WDR70, ARL6IP1, RNU6-1, ENSG00000245694, ZNF546, ENSG00000274259, KIF13B, GPN1, ENSG00000164053, NUDT16-DT, ARMC1, ENSG00000186301, YWHAE, PRECSIT, KDM4D,
MISO1, OSBP2, MAPK6-DT, SDAD1P1, E4F1, RAB11B, AC002456.1, GRK6, LIPT2, SLC67A2, TIFA, PNPLA3, DHX38, MBOAT1, MRPS18C, AHI1-DT, ENSG00000279613, DLD, FMN1, IL17D, CDC6, MIR17HG, TRMT1L, TMEM38A, ENSG00000267261,
MIMS1, SERHL2, IRF9, ENSG00000283635, DSE, HNRNPL, SCN9A, HSBP1, NDUFAF4, SFPQ, COX10, MRPL30, XPC, SOCS4, NACA4P, AL138762.1, CDK2, LINC02756, FTSJ1, NARF, SLC38A7, ZNF780A, DST, THBS3, CRY2,
NDUFC2-KCTD14, AGL, NFKBIA, LOC124904917, DUSP19, TRIAP1, NAA40, MED22, ZFHX2, EPHB4, PUSL1, NDUFA9, ENSG00000196605, BAIAP3, SPTAN1, TMEM18-DT, ARFGAP2, SPECC1, MDP1, SLC35B3, AL008635.1, MVP, DUS2, SKP1, HMGN2,
FBXW9, SAP130, PRRC1, POGLUT3, CYP1A1, GCC1, PCYOX1L, MINDY2-DT, UFD1-AS1, PLPBP, ISG15, SLC12A4, PAFAH1B3, RABL2B, YBX2, HILPDA-AS1, FBXO25, WDR54, CBL, ABLIM1, TSLIG3C, ENSG00000064489, RELL1, BUD13-DT, HSD17B4,
ENSG00000244036, ATXN2L, PRDX1, TMEM150B, WDR36, SHOC2, MRPS14, HNF1A, ENSG00000237004, CHD9, CNOT9, YTHDC2, STARD9, HTT, LNPEP, PSMD5, ENSG00000184220, CASKIN2, TPGS1, RNGTT, CAPNS1, TTLL1, SLC67A1, H3C6, GPX4,
TCP11L1, GPR107, HIF1AN, SSBP2, RALB, SMIM30, ATP6AP1-DT, AIFM1, HS1BP3, CLASP1, SLC1A5, LLGL2, WDR46, HOXA9, GCDH, TUBB, DNM1, AP2B1, CLDN7, ATXN7, PCSK5, RUSC1, LSM14A, PRELID3BP5, B3GALT9,
MAU2, MFAP1, AC003991.1, LIPT1, ENSG00000280277, RPS6KA3, SYCE2, GTPBP8, PLSCR1, TATDN2, CLIC4, PIP5K1B, EMG1-1, KIAA0753, ASB4, NUP93-DT, MARVELD1, CDC40, ATXN10, BAG5, FAF2, RLF, SETDB1, B4GALT3, ABCB10,
XRCC2, NPHP1, UVSSA, TMEM165, EEF1AKMT3, MOB1A, TSGA10, USP45, LEO1, DNAJC16, ZNF621, AK4, MOCS3, BMAL2, DNAJC17, LINC00881, CCDC12, ALKBH1, FARP2, ATG2A, GTF2IP12, CLCN3, DCXR-DT, AP1B1, MBD6,
CKAP2, ZBTB8B, RPS6KB2, SLC61A1, MBD1, KRT2, ALDOA, MSTO1, RETREG3, CNPY4, ENSG00000258017, PPP1R12A, KDM2B, ENSG00000270673, SCAF1, REV1, PGM5P2, VRK1, CHMP4B, EXOSC8, PHACTR4, KIF18A, ENSG00000268858, UBAP1, PPP1R12B,
SPRYD4, CDK4, CCDC28A-AS1, ENSG00000176124, UBE3C, ATPAF2, CHEK1, SLC35H1, DPH5, DISP3, TTF1, ABL1, ZNF292, GPR137, ENSG00000233255, FBXO22, PPIAP68, PIGBOS1, UBE2M, PPM1H, HACL2, TATDN3, MCM3AP, INO80D, ZFAND2A,
SNORD25, ACYP2, KCNC4-DT, CTSV, HAUS5-DT, PRKRA, MFGE8, R3HDM2, CC2D1A, ENSG00000268400, TRMT6, GTF2IRD1P1, CAMKK2, BARHL1, SRRM2-AS1, ZNRF1, DCTN1, SQLE, RFC5, FSCN1, ARMH3, KBTBD6-DT, MRTO4, RAB40C, C17orf75,
PRKDC, AC004895.1, ANKRD63, LOC105372165, XRRA1, CARS2, TJAP1, STARD5, CCDC136, ENSG00000257800, SNORD84, SEMA3B, RNU6-728P, ENSG00000235944, EPHX2, TTC19, MORC2, BACE1, RAD9B, SAV1, LRRC28, NIPAL1, AC121338.2, H4C8, TAF11,
AC125494.1, TMEM208, KDM5D, ZMAT1, AL162171.1, FANCI, TTLL4, AZI2, MRPL41, AL049840.4, ESPL1, SNHG1, PTPRH, AC013565.3, RNF11, VEPH1, AP3B2, KANSL3, AC103952.1, TMEM63A, GRIPAP1, CDC42BPA, HSPA2-AS1, ANKRD49, SNIP1,
RAC1, PYROXD1, HPSE, MRPL46, MAPK1IP1L, RAET1L, AL691403.2, PALLD, PRKCQ, RNFT1-DT, MIR194-2HG, DMTF1-AS1, MYCBPAP, MCM10, SLC39A8, INO80B, PRR7, FADS2, PLA2G6, SLC39A4, PTP4A2, BAP1, ST3GAL2, ENSG00000214900, NLE1,
HERPUD2, ZNF501, TNIP2, SPIN2B, AFF1, KAT7, MIF4GD, SPRED2, DHPS, CPT2, ANKS3, KCNC3, ENSG00000274605, SCARB2, DUSP2, MRPL32, LOC124901405, ENSG00000273734, ENSG00000256128, DMTF1, THAP3, GGA1, MED8, VAMP1, AL359182.1,
MXD1, MIB1, RAB8A, MTLN, ENO1, EIF3G, BIRC6, ENSG00000223546, AC114803.1, LOC388282, EFCAB7, RBM8A, SMG1P1, TMEM79, PRRC2C, RNU4-86P, TMEM258, CTSA, ENSG00000263917, TWF2-DT, VCF1, PTPDC1, KRTCAP3, ENSG00000272677, IDH3A,
RN7SKP134, GABARAP, STIL, GEMIN6, NOC2L, FNBP4, LPXN, ATP2B1-AS1, SLC16A10, ATP23, LDLR, PDZD2, MAP3K3, GFPT1, CEP68, OTULIN-DT, LTBP3, MAPK7, NUMBL, PORCN-DT, LMNTD2, MANBA, TMEM248, ZNF692, GAL3ST1,
NUP160, PCK1, PSPC1, ATP5IF1, SZT2, CYRIB, PRIM2, RAD51D, ZNF701, NFU1, H2AX, PLAGL2, CSPP1, PSMC1, ZBTB8A, AHI1, FOXQ1, Z95114.4, ZNF25, ITGB8, FANCE, C8G, ZNF669, ZNF778, ECI1,
IKZF4, CWC27, POGK, MBD4, B4GAT1-DT, WRAP53, GID4, SNHG33, MDC1, DYNC2I1, RAB27A, ZNF19, DACT3-AS1, SEMA3G, AL163953.1, SRP19, GDF9, AL136361.1, PWWP3A, DDX54, AL022313.2, CENPL, CACTIN-AS1, MPI, LARS2,
PDE7A, SH2D6, INO80B-WBP1, BIRC3, MATCAP2, SHH, CARD8-AS1, TPP2, TOMM40, TRIM16, ENSG00000275645, SLC25A13, VPS35L, TUFM, MCM8-AS1, ENSG00000230955, AIRIM, LRBA, SANBR, UNC13B, DYNLRB2, SVIL, SRSF11, ETV2, ANKRD23,
ZNF688, ZDHHC20, ZBTB5, DZIP1L, NOSIP, DEPDC7, MITD1, FITM2, SPATS2, PSPH, RXRB, PRRC2A, ANKMY2, ADK, MESD, RPSAP54, EBPL, HPS5, CTTN, TEX264, RRP7A, ZNF440, ENSG00000253603, SUGCT, MYO9B,
RPP38, NDUFC2, TRDMT1, EOMES, PALD1, SLCO2B1, EBLN3P, SLC7A7, JKAMP, IRX5, CRTC3-AS1, HAUS1, RCCD1, TSPYL2, ENSG00000233396, WHSC1L2P, CCDC107, MAP3K9-DT, THUMPD2, TP53INP1, NOL11, DZIP3, SLC16A3, FASTKD2, MAPRE2,
SPEF2, UTP25, PPP2R5E, HNRNPH1, CABCOCO1, MAP3K21, TERF2, TCF7, TMPRSS4, RBFOX2, TIPARP, ENSG00000236021, HDLBP, ADAM10, MNS1, PIGM, PCGF1, NME6, PRR12, AC090607.5, RBM18, CGRRF1, PHAF1, ENSG00000276784, MRPL43,
WDR91, CHMP1B, SLC39A14, ARMH4, TBC1D30, MAP3K13, KCNS3, RASGEF1B, NTAN1, LRP4-AS1, SLC25A42, CD2BP2, POLE, FANCG, POC5, ENSG00000272525, AC008686.1, AC023794.6, ZNF524, ENSG00000267314, KLHDC8B, ENSG00000144785, ENSG00000273432, ATL1, RNU4-41P,
FBXL16, FO704657.1, ENSG00000216519, ENSG00000158169, ANKRD28, MLX, HOXC6, ENSG00000215464, AMD1, DDX51, ATRX, GFM1, ENSG00000272734, LIG4, MOB4, PHLPP1, ZNF445, ENSG00000236617, ARMC6, MADCAM1, DYNC1I2, HEPH, TBC1D4, LDAF1, C22orf39,
ENSG00000233246, RAMAC, ENSG00000236200, PCGF6, PLEKHJ1, FRYL, CEP131, SPC25, WDR83, C17orf100, SNTB2, SSR2, SIRT1, ENSG00000261717, ENSG00000233806, ENSG00000273596, ENSG00000279491, SDHA, ABRAXAS1, ZNF780B, ENSG00000235645, RPL7AP47, COPS3, ENSG00000253618, CDHR2,
PYCR2, CFAP43, HOXA-AS3, RPS14, GLMN, ELL2, CDC34, AMACR, HMGCR, S100A2, CERT1, MAP2K3, GTF2H4, ELAC2, FAM133B, FAR2-AS1, RNF39, SYK, TTC39A, SRPK1, EFCAB6, GIRGL, TMEM69, ELP3, PSMG2,
ZNF644, AADAT, SHROOM1, GCSH, CLK1, EDC3, ENSG00000272146, TNFAIP8, INTS12, ZFYVE1, AC104123.1, PER1, RHOT1, MIR4479, MIA2, MCTP2, DDX49, BRIP1, PHF13, LINC02453, AHSA1, LRRC51, LGI4, MXD4, GORASP1,
ENSG00000269755, ZNF473, TXN2, SSNA1, RAB11FIP3, MORN4, SRSF4, RGS9BP, TLCD2, ZNF37A, ENSG00000120709, ARHGEF17-AS1, ISY1-RAB43, CTNNB1, CHCHD2, ENSG00000256861, DICER1, TCEANC2, NOP14, WDR48, PTK2B, TSTD2, FAAH, AC004771.3, GTPBP3,
ZNF428, STOX1, POLR2I, HDGF, ENSG00000282836, ENSG00000260774, ATAD3A, AOX1, ENSG00000248092, ACTB, MAP4K1, DDB2, KIF1B, ZNF672, WDR4, VPS50, TRAPPC2L, ENSG00000186184, AC025766.1, SPIN4, ABCA5, AAR2, ENSG00000268750, MYL12B, ENSG00000224157,
ENSG00000266969, REX1BD, ALDH9A1, TDRD3, BABAM1, ZNF770, BIRC5, TRIM29, OBSCN-AS1, ENSG00000259215, DNAJC9-AS1, TAOK2, VAPA, PAWRP1, TP53BP2, RPP21, UBTF, TBCCD1, RPSAP31, LOC107984643, GNA13, AP001437.1, ENSG00000245552, PHC2, KLHL32,
DYRK3, DARS2, ENSG00000233937, GOT1, ANKZF1, TRIM45, STRBP, ACTR6, SMTN, TAFA2, BTNL12P, AC114271.1, USP38, ZBTB35, MAK16, H4C3, CIRBP, HIKESHI, CCDC47, ENSG00000223478, TRAPPC2, ZCWPW2, RPS3A, MSH5, CDIN1,
TWF2, PEAK1, SKAP2, VPS51, MRPL45, RIMOC1, IFT43, CROCCP2, SEPSECS, MPP2, ENSG00000258957, PIN4, ZCCHC7, EDRF1, CLTC, TBC1D8B, PRDX5, SENP1, SCAMP4, RUNDC1, ERCC6L2-AS1, TTC21B, RBM19, ZNF200, SLF1,
CACNA2D4, AL353771.1, RNU5D-1, KIAA0825, SULT2B1, PMS2CL, SUGP1, PHOSPHO2, RHBDD3, ENSG00000159216, PPT1, PRICKLE3, EDF1, MAP3K6, YKT6, SON, APPL2, B2M, CCDC25, STAU1, MED17, STOML2, DPY19L3-DT, CRAMP1, AC083843.2,
SNX19, HARBI1, DOLPP1, ARFGEF1-DT, FRMD6, TSTD1, CCDC30, ZNF226, CKAP2-DT, THAP9-AS1, ALKBH8, BRAP, ALKBH4, S100A6, ADIPOR2, FANCA, LINC02482, TSPAN31, SYN1, SMC1A, NDUFV1-DT, ISCA2, VDR, PREPL, FBH1,
CDS2, AKAP8L, GNPTAB, BYSL, PROCR, CEP152, SCARNA16, SAAL1, DDX31, AF111167.1, MFSD11, POU2AF3, MAGOHB, GABPB2, ZC3H12C, DUT, AC007250.1, ACTR3B, ENSG00000272438, GPR176-DT, ENSG00000255432, AL451085.1, ATP5F1C, PSMB9, ZNF552,
GDF15, AGMO, POU2F3, ZKSCAN5, ENSG00000226864, GLOD4, ENSG00000280331, TSPAN9, BLOC1S1, ATP13A3, ENSG00000228293, ASCC3, N4BP1, DDX11-AS1, AKAP19, WDR53, ADAM22, CFAP61, STX5-DT, DGAT1, PLCG1, XAB2, NCOA4, TELO2, ATP8A1,
TSNAXIP1, DPY19L2P2, NSD2, KDM1B, NBPF3, HLCS, MCOLN1, GPATCH3, RPLP2, IL17RB, EHMT1, RAB3GAP1, AC011466.1, CCDC90B, CDHR3, FAM47E, KHNYN, BTG1, HECTD1, SYT12, LINC03009, PHRF1, ADH5, NFKBIZ, TAF5L,
AC068205.2, SMG7, EPM2A, SP6, KGD4, DDX39B-AS1, CCDC28A, TWSG1, EXOC2, ARHGAP40, PIP4K2C, TTC21A, ENSG00000253615, ENSG00000237945, VGLL3, CDON, RGMB, PALB2, PPFIA1, NDFIP2, UNG, CORO7, NDUFB2-AS1, CCHCR1, WDFY2,
ENSG00000283563, MTR, CNOT8, CASP6, CZIB, PGAM1, GADD45A, NDC80, BRME1, AC083880.1, FUZ, ITSN1, ENSG00000260342, PARL, RPL6, SF3A1, C3orf38, AREG, ENSG00000271099, ZNF383, DDX42, PSMD7, DNAJC3-DT, BCAS2, ENSG00000264070,
SLC4A1AP, E2F6, CTDSP2, SLC10A3, STIM2-AS1, HMBS, AL360012.1, RARS1, COX16, KIAA1143, MCM7, ACTR8, FSIP1, HROB, ZMYM1, ZNF287, NFE2L2, PMS2, RBM26-AS1, PLEKHG4, EXD2, WDR38, HMGCS1, SEC14L2, TMEM35B,
SIRT6, PORCN, DNAAF19, PDXDC1, YTHDF3, TTC17, IL12A, ADNP, HPS3, ZC3H11A, HNRNPF, WASHC2A, ENSG00000206828, BCAT1, BCL2L2-PABPN1, ZNF174, RMP24, UBR5, CASP10, MICAL3, AHDC1, RABGAP1L-DT, CCDC34, AC090360.1, BTBD10,
GRHPR, C1QTNF6, SMIM31, CEP135, ITGA3, SEC24A, CDC23, AC007950.2, SPPL3, NPC2, IK, EZH2, SMC1B, CMTR2, ST3GAL5, MRPL24, USP31, CNIH1, MED20, AC079447.1, DIXDC1, NRGN, KCNC4, EPRS1, ENSG00000275198,
ASH1L, DDA1, TTLL5, TIMM8A, GJB4, G2E3, MAN2A2, TOR1A, ENSG00000259354, TIMM50, IFT56, FDPS, FAM117A, PBRM1, SUV39H1, SLC7A6OS, RHOA, JADE1, PNISR, FXR2, UTRN, CAPRIN2, KCNH2, COMMD6, GOSR2,
ALDH1B1, HCCS, NDFIP2-AS1, NUP62, VPS9D1, CEP41, AL356310.1, H2BC6, POM121C, ESYT2, RASGRP1, HNRNPC, ZNF3, GOT1-DT, ATP5MC2, APC, SRBD1, SEMA4F, PPIF, WDHD1, AC058791.1, ZNF341-AS1, GALNT3, UPF1, ZNF827,
EME2, ENSG00000258674, TMEM44, ZDHHC14, GPR155, LINC01133, IFT22, RCOR1, FASTKD1, PNO1, GSDMD, AL157904.1, DNM1L, WDR43, TAF1A, POLR1H, LINC01356, GTF2IRD1, GPR176, KLF13, IRF1, AC016773.1, LRIG1, ZFP91, EME1,
MIR4999, ANKRD17, YJU2B, SCYL2, FOXJ1, ENSG00000259316, AL033528.2, MRPL33, KLHDC3, NDUFS4, LTBP1, ESRP2, AC074044.1, ENSG00000275294, MCM2, EHHADH, ENSG00000248668, AP3S1, MRPS27, PUF60, ENSG00000159239, CUL3, SQLE-DT, CDCA2, PHB2,
GTF2I, PFAS, RNU6-92P, GARS1, TMEM183A, CUL4A, RFC2, SH2B3, SENP2, PLCXD1, AC027644.3, AAGAB, MCCC1, NUP214, NUP93, TRA2B, RUBCN, RORA-AS1, SUV39H2, LOC102724023, LANCL2, UBE2E1, EIF2S3, SLC36A1, IQCH-AS1,
VILL, STX10, LOC101927702, MTX2, HBS1L, UBA2, ULK4, PTRHD1, VMP1, ALG5, AC005540.1, GNG10, SFXN5, POLE3, UPF3B, FRA10AC1, FAM114A2, MEGF9, RNF138, MFN1, SFMBT1, ENSG00000228274, GLCE, DCXR, AC022364.1,
MAST1, SEPTIN2, CCDC18, LINS1, SUPV3L1, NUB1, OSBPL11, ERI1, RHEBL1, KDSR, RANBP1, RBM39, METTL2A, ABCA11P, GPD1L, RNF14, TSNAX-DISC1, LRP10, PMF1, MKNK1, PLD6, RTN3, PEX19, LAMA3, GOSR1,
SERP1, RBM33-DT, AC145285.3, TENT4A, ZBED4, MTRF1L, RPS29, POLE2, TMA7, SEC23IP, KYAT1, BICD2, MTERF3, SLC16A13, H2BC21, CD82, ENSG00000271888, ALDH7A1, ELL, IMMP2L, TMEM50A, GUSB, RABEPK, BRK1, ATG3,
MIEF2, TMEM250, U2SURP, SLC9A2, NAT1, ATAD2, PET100, MDH2, STK40, INPP1, UBE2V2, CCDC122, RSL24D1, RAD23B, CA2, SNHG12, MED6, RPL3, ENSG00000267475, GLA, ITFG1, FMO5, ENSG00000247324, PRUNE2, SFSWAP,
FRG1-DT, CEP120, HEY2, PPM1G, TXNDC17, NCAPH2, HDAC4, BBS4, ENSG00000216775, PSMB10, ZNF784, CSNK1G1, AKAP3, CHAC1, CDK5RAP2, NCKAP1, CDC37, ACBD3, PLCB2, GINS4, HSD17B11, PIK3C2B, PGAP3, MED23, RNU5E-4P,
CDK1, SEMA6A, DNAJC18, CDK7, HNRNPD, ERP29, FBXW7, PRSS16, CDC123, TRAF2, IVD, TP53I3, C20orf96, TASOR, RPL37A-DT, ZNRD2, TSC1, PRMT2IP, RNU1-134P, NEBL, RSRC2, DCTN5, EPHB6, CMC1, MIER2,
KRABD2, KCTD5, PPP5C, LINC01347, ESPN, HTD2, SLC39A3, WDR45, ELOVL5, C11orf65, C9orf72, ZNF324B, C1D, SH2B1, LOC124903031, TMEM131, CNOT12, HIST1H3B, FBXO30, NCAPG, KCTD14, DEPTOR, GPBAR1, TGFBI, RPP38-DT,
ENSG00000231856, RALGAPB, RN7SL2, RPPH1, RPS15, UQCRH, ZSWIM7, ZDHHC7, SKIDA1, ENSG00000249240, LRRC3-DT, ATF7-NPFF, AC144836.1, FAAP24, ZNF587B, NBEAL2, SUB1, TSC22D4, IFT172, PTPA, CCN1, PRPF40B, CYP46A1, CELF1, UBE2L6,
PCNX3, DSN1, CHM, RPGRIP1L, TACO1, ENSG00000269859, PGLS, WDR45B, VDAC2, ZNF557, SLC25A33, ENSG00000281501, MRPL36, HNRNPDL, PPM1K-DT, FANCD2, PHF5A, RFX1, PDZD11, SMG7-AS1, AFMID, SEC23A-AS1, ZMYND11, OCEL1, RPP14,
SNX24, NUP107, AC012313.7, CRLS1, LYRM1, C11orf98, NOD1, EPCAM, LOC124900339, WDR41, NEK8, PSMB4, UGDH, PIGB, MRPL16, RNVU1-19, ZFAND6, MAP2K2, TCIRG1, UBE3B, CUL2, ARPC4-TTLL3, ANAPC7, ENSG00000063587, ENSG00000215838,
FHIP1A-DT, OTUB1, RNF141, ZSCAN20, SAC3D1, TIA1, ABCC4, WDR5, STARD3, H3C1, LOC100507053, MRPL39, PPIB, TBC1D14, ROBO3, ERBIN, LINC00667, LYSMD1, GLI1, TFIP11, MTHFD2, ZRSR2, CCDC71L, SOWAHC, PLSCR4,
SEMA4B, FLJ30679, TMEM145, FAM168A, ATE1, AHCYL1, RETSAT, FAM220A, ZFR2, FYRD1, CCDC159, ENSG00000260173, ETFBKMT, USE1, ORC6, COPS7B, NSUN4, TMEM87B, EPB41L4B, NEAT1, FMNL2, OSBPL8, GSAP, ALCAM, SEPTIN1,
EIF2S2, CDCA3, SLC25A26, MIX23, WDR37, NCEH1, XYLB, TTC14-DT, TTC38, KLHL18, CXorf58, ENSG00000244619, ADISSP, NME1, NAGK, LRRC23, ENSG00000255921, PARGP1, KPNB1, DLL4, HNRNPLL, BUD31, SDCBP2, CHN2, ACP2,
PPP3CB-AS1, NEK4, PICALM, MBD2, COQ10A, LINC02366, CDK14, ENSG00000258384, VPS53, ENSG00000245059, ZSCAN21, IGFL2-AS1, ENSG00000256646, KLHL28, DERL3, TPCN1, SRSF2, SDC1, XYLT2, HNRNPAB, TARS2, KIF4A, MINCR, KIAA1671, POFUT4,
GART, PFDN4, FBXL9P, DNAJC21, BCL2L1, ENSG00000213160, UBL5, ENPP1, MRPL51, RAE1, R3HDM1, AL109976.1, NR1H3, FKBP15, AFG1L, LTN1, SNRPD3, SAR1B, ATP6V1D, ZNF410, C2orf69, SNX10, LRR1, NR2C2AP, CASTOR3P,
UQCC2, TRIM24, PSMD14, CCDC150, WWP2, ARPC3, AC009403.2, SREK1, LHB, PHKB, CCDC142, C2orf15, RTN4, PROSER3, NAB2, DHFR, FBXO6, POMP, ZNF778-DT, AC106795.3, YTHDF1, TSNAX-DT, AC084018.1, CUL9, MTMR4,
RN7SL346P, RNVU1-6, AURKB, NR0B2, ENSG00000111850, UBE2N, ATP6V1G2, TBPL1, RN7SKP175, ENSG00000255104, ITGA7, C1orf53, IGHMBP2, EGFR, STXBP1, DNAJC28, SMYD3, B4GALT2, GSR, CLTA, ERI2, ENSG00000163156, LOC100996437, USP34, ENSG00000280400,
AVPI1, SNORD26, ENSG00000246889, EIF1, AC005614.1, FEM1B, FNDC3A, RSRC1, COL6A4P1, RBM15B, PPM1A, MAPKAPK3, UBXN4, CHAF1B, GDA, ENSG00000258677, CTNNA1, IPO5, GBF1, WDR83OS, RPL39L, NIBAN3, WDR33, DNM2, RNU2-63P,
AC027449.1, WDR26, ENSG00000279742, SGSM2, TMEM143, FNTB, EDEM1, ENSG00000256164, FAM228B, OSGIN2, NOP53, ANP32B, TMPOP2, SLC38A1, XPO7, AURKAIP1, MATCAP1, ENSG00000234928, ENSG00000249572, MRPS18A, LSM8, RNPEP, ZSCAN16, ZNF57, RHPN2,
ENSG00000181135, C6orf89, DNAJC3, ENSG00000278013, LRRC59, SIRT2, FFAR4, PDS5A, NCBP2, SREK1IP1, NISCH, TIMM13, TRIM41, TMEM41A, ENSG00000197099, VPS37A, SORL1, ANKRD16, EIF3F, BAHCC1, ROCK2, TNFRSF21, CORO1C, CNIH4, VPS8,
AARS2, UBE2O, C1orf35, RFXANK, RUSF1, PSMA3-AS1, KDM7A, LACC1, PGAM5, C3orf52, AC067930.1, ZNF565, CPB2-AS1, ENSG00000255234, CHSY1, NIPA2, XKRX, AGAP3, STRADA, RAB5C, ENSG00000266824, TMEM126B, SRFBP1, SSTR5-AS1, TPD52,
ZNF354B, P4HA1, RWDD1, SDF2, ENSG00000260170, TCF7L1, AGFG2, ATP13A1, ORMDL3, PSMA5, MRPS34, MCTS2, COX20, PRDM15, COPZ1, NSMCE1-DT, ENSG00000253549, MCM8, RNASEH2A, TAB3, GCAT, LRPAP1, RITA1, RADIL, PDAP1,
TDG, SEC23B, PHF23, RABGEF1, ZDHHC18, ENSG00000230530, ATM, ATP6V0A2, MED30, ATAT1, SOD1, CLCN6, CCDC14, NOL12, MIR3613, PHIP, LPAR5, LRRC14, MAPK8IP2, DHODH, ATP5PO, MRPL53, UBA1, SCOC, ENSG00000254791,
AL136982.7, ITGB1BP1, CC2D2B, GALNT11, AP4B1, TMEM94, IL4R, IFT54, ZNF488, HAX1, RPAP2, TECPR2, CANX, VIPAS39, IRF2BP1, ZNF623, HGFAC, EIF4ENIF1, CPD, PHF1, MT2A, C1orf174, CCNB1IP1, IFT52, PFKL,
FAAP20, BIRC2, AURKA, CFAP184, SH2D3C, ENSG00000280607, FAM187A, HECTD4, FAM120C, ACTN4, GPR180, CETN2, OSBPL10, FEN1, PRR4, ENSG00000176912, UBE2G2, PLA2G4B, AC068724.1, TRAPPC1, EPHA1, BLVRA, LZTR1, ISG20, ENSG00000229539,
RHOF, MCRS1, TC2N, ZNF695, YWHAQ, PDE4C, TUBG1, DKC1, GTSE1-DT, ZNF620, VAMP7, POLK, FLAD1, OTULIN, CWC22, CCDC126, DAXX, PRDM1, GOLT1B, C6orf62, NSMCE3, DAB1, ERH, PARG, ACTR5,
NCKAP5L, BBS7-DT, RUVBL2, ALDH6A1, SH2D7, RANBP9, HACL1, LINC03040, UBAP2, MED29, C1GALT1C1L, FBXO41, DNAJB5, FHIP1A, POMT2, PCBP1-AS1, LRIG2, LIX1L, CEP20, RPTOR, TMEM161B, PIGO, COX7B, PLEKHA6, CDKAL1,
GUSBP11, AC245052.1, ANKMY1, ENSG00000269590, MIR5695, BPNT1, FAM227B, UBE4B, AGK-DT, CASZ1, CFL1, NR4A1, VIM, DCK, METTL2B, ABT1, CSF1, TMPO-AS1, VPS33A, GRHL2, LANCL1, SLC22A5, FBXO16, JAGN1, TICRR,
ULK3, RC3H2, ENSG00000259059, SUCLG1, SUPT6H, ZFP69, SNAP23, SLC43A2, LDB1, GNS, NPHP4, ENSG00000196096, PFKM, HSPB6, TMOD3, IL10RA, MS4A8, GCC2, SUGP2, TRAPPC3, OSER1, TRPC4AP, LOC124904048, MIR3912, GOPC,
DNAAF8, POLR2E, COQ3, TFPT, SSBP1, TEX2, TBX3, WDR11-DT, ENSG00000279257, UFD1, MIA2-AS1, INCENP, ARIH1, EHMT2, AL645608.1, AL513320.1, RGL2, PPP1R14B-AS1, RGS9, TAP1, UBE4A, WWP1, ENSG00000280440, CABP1-DT, SURF1,
WEE1, ABHD18, COIL, SNORD42B, ARHGEF7, PMM1, DYRK1A, ALDH18A1, ENY2, TRUB1, JMJD8, NADK2, PDE6D, MXD3, PANK2, TERC, ZBTB17, CCM2, DYNC2I2, NRM, AC145285.6, TXNDC11, GSTM4, GLTC1, LINC02321,
ZNF761, OAZ3, NCAPH, IQCN, C16orf46, RABL6, FAM120AOS, TIMM23B, TTBK2, CCDC42, UTP4, AC012615.1, UBE2J2, ENSG00000229388, ENSG00000223734, TBL3, CWC15, KIF2A, POGLUT1, IL17RA, SARS2, GIGYF2, POLA2, FRMD3, RHOG,
SLC25A14, FAM110A, TSFM, CHDH, ENSG00000273512, DGKH, ZNF747, RCOR3, ENSG00000261431, EID1, GATC, PPP6R3, RPRD1B, C11orf52, LARP1B, RACGAP1, PAK2, ENSG00000100101, ZNF629, TNS2, LHX1, KATNA1, PKMYT1, LSM4, AC005280.1,
RAN, MIR345, AMN1, DSP-AS1, COG1, TLCD4-RWDD3, ZNF384, HIPK3, LSM2, ZNF684, PTMS, CBR3-AS1, SLC4A11, ADRM1, AC135178.4, SEC11A, DRG2, ENSG00000273269, NPRL3, NEIL1, DCAF16, FSD1L, FYTTD1, ZNF585B, PCNP,
KIF22, ABHD16A, TLE4, LINC00479, RANBP17, PTBP1, SAYSD1, CTNNBIP1, SMG8, PGAP2, PRDX3, CNOT10, COG7, SERPINB8, RPRD1A, WDR81, CCDC9, TCEA1, HCCS-DT, GJA3, SMARCB1, XRCC5, TRAF4, MRPS28, NNT,
CEP192, H4C11, AL158835.2, SLC26A6, SLC68A1, CCNF, RNF186-AS1, NUCKS1, RSPH3, ENSG00000254692, PARS2, TRMT10A, SETD5, SEC13, TMUB1, ERAP1, GPRC5C, APH1B, CBFB, GET1, HAUS8, C1orf21-DT, RAB11A, ENSG00000282827, ZNF224,
FOS, TRIQK, ADGRG6, VPS13B-DT, MDH1, CHD1, NMNAT3, FAF1, EIF2AK1, TTLL11, RBM47, PWWP2A, RHOBTB2, HACD1, LOXL3, TMX1, B9D1, ENSG00000256100, SERINC1, TUBE1, FAM8A1, AC009133.2, ENSG00000267036, ARID3A, ENSG00000262099,
PAFAH1B1, ODF2L, PKNOX1, MGRN1, TRIT1, VHL, ENSG00000205534, PPAN, MIR1225, RRM1, NUDCD3, TGIF1, CNTROB, NFE2L3, AC118754.2, SCAANT1, ZNF747-DT, MARCHF2, SEC61A1, BRAF, ADAM15, AL162231.2, RPS20, AC020765.2, SMIM13,
NXN, TUBA1B, TAF2, TMED10, LINC00471, EXOSC7, METAP1, HYPK, PLA2G4E-AS1, TMEM138, LAD1, CYTH1, ZNF276, DRC4, ENSG00000235013, TRA2A, CRADD, SLC52A3, MCRIP2, LARP1, NOL9, C19orf38, TTC1, KIF9, MPHOSPH6,
TIPE1, ENSG00000267740, ZNF775, PARVB, TRIM36, IER5L, DTX3L, AP1AR, UIMC1, HAUS5, RPL27A, BIN3, RABGAP1L, EMC1, TGFBR3, CREB3L2-AS1, TRMT10C, ENSG00000272663, SLC31A2, ASF1B, IL17RC, MMS22L, MED15, PRPF31, SRPRB,
SNX1, C19orf53, ZNF639, SLBP, SOD3, ENSG00000279840, FBXW5, RPS17, MYH9, FAN1, SIKE1, PCCA, PRKRIP1, NLRC5, FLT3LG, FBXW2, AP001269.4, DELE1, LRRC45, ENSG00000259595, ENSG00000277269, CRACR2B, RAB18, NKTR, PELP1,
EZR, OTUD7A, POU2F1, PAWR, IRF2BPL, TGS1, CUL1, MAST4, ZNF490, SEPTIN7P13, COPS4, LUC7L3, TXLNA, UBE2T, PACSIN2, ACER2, ENSG00000270316, FRS2, IQCH, ZNF510, BCL9, PLK4, GAD1, GRAMD1A, ZNF213-AS1,
COQ10B, EXOSC9, RPL36A-HNRNPH2, SLC2A1-DT, STARD4, NFATC2IP, SGK3, KLHDC10, STYK1, EIF1AD, KIF23, SNX3, AC005523.1, HDAC6, MGAT2, FAM117B, ENSG00000141979, NUDT16, AC008735.2, ENSG00000256632, ZNF133, REPS1, C2orf92, DAZAP2, VIM-AS1
